Organism: Homo sapiens
Source: DisGeNET, curated associations
Class: Disease or Syndrome

Associated genes (18):
- CRYAA (crystallin alpha A): score 0.52; GENOMICS_ENGLAND, ORPHANET; 3 papers
- GJA8 (gap junction protein alpha 8): score 0.42; ORPHANET; 2 papers
- BFSP1 (beaded filament structural protein 1): score 0.40; ORPHANET; 1 papers
- CRYBB1 (crystallin beta B1): score 0.40; ORPHANET; 3 papers
- CRYBB3 (crystallin beta B3): score 0.40; ORPHANET; 2 papers
- CRYGC (crystallin gamma C): score 0.40; ORPHANET; 2 papers
- MIP (major intrinsic protein of lens fiber): score 0.40; ORPHANET; 3 papers
- NHS (NHS actin remodeling regulator): score 0.40; ORPHANET; 3 papers
- WFS1 (wolframin ER transmembrane glycoprotein): score 0.40; ORPHANET; 1 papers
- CRYGD (crystallin gamma D): score 0.32; ORPHANET; 3 papers
- CRYAB (crystallin alpha B): score 0.31; ORPHANET; 3 papers
- CRYBA1 (crystallin beta A1): score 0.31; ORPHANET; 2 papers
- CRYBB2 (crystallin beta B2): score 0.31; ORPHANET; 2 papers
- EPHA2 (EPH receptor A2): score 0.31; ORPHANET; 1 papers
- CRYBA2 (crystallin beta A2): score 0.30; ORPHANET; 1 papers
- GJA3 (gap junction protein alpha 3): score 0.30; ORPHANET; 3 papers
- FYCO1 (FYVE and coiled-coil domain autophagy adaptor 1): score 0.30; ORPHANET; 2 papers
- UNC45B (unc-45 myosin chaperone B): score 0.30; ORPHANET; 1 papers

Disease: Nuclear cataract
UMLS: C0392557
